Organism: Mus musculus
Source: MSigDB 2026.2.Mm, Mammalian Phenotype Ontology

Members (55):
- Mus81 (MUS81 structure-specific endonuclease subunit)
- Asxl3 (ASXL transcriptional regulator 3)
- Mybpc3 (myosin binding protein C, cardiac)
- Fam53b (family with sequence similarity 53, member B)
- Nek1 (NIMA (never in mitosis gene a)-related expressed kinase 1)
- Dzip1 (DAZ interacting protein 1)
- Sulf1 (sulfatase 1)
- Myh6 (myosin, heavy polypeptide 6, cardiac muscle, alpha)
- Ckmt2 (creatine kinase, mitochondrial 2)
- Synm (synemin, intermediate filament protein)
- Tnnc1 (troponin C, cardiac/slow skeletal)
- Cldn12 (claudin 12)
- Grem2 (gremlin 2, DAN family BMP antagonist)
- Atp6ap2 (ATPase, H+ transporting, lysosomal accessory protein 2)
- Abcc9 (ATP-binding cassette, sub-family C member 9)
- Alpk3 (alpha-kinase 3)
- Klk1 (kallikrein 1)
- Eln (elastin)
- Mdc1 (mediator of DNA damage checkpoint 1)
- Dmd (dystrophin, muscular dystrophy)
- Tph1 (tryptophan hydroxylase 1)
- Adamtsl2 (ADAMTS-like 2)
- Apoe (apolipoprotein E)
- Mgat1 (mannoside acetylglucosaminyltransferase 1)
- Cdk5rap3 (CDK5 regulatory subunit associated protein 3)
- 3425401B19Rik (RIKEN cDNA 3425401B19 gene)
- Psd3 (pleckstrin and Sec7 domain containing 3)
- Fam120b (family with sequence similarity 120, member B)
- Gipc1 (GIPC PDZ domain containing family, member 1)
- Lrig3 (leucine-rich repeats and immunoglobulin-like domains 3)
- Akap12 (A kinase anchor protein 12)
- Rsad2 (radical S-adenosyl methionine domain containing 2)
- Des (desmin)
- Dnase1l2 (deoxyribonuclease 1-like 2)
- Kcng2 (potassium voltage-gated channel, subfamily G, member 2)
- Pla2g2e (phospholipase A2, group IIE)
- Egfr (epidermal growth factor receptor)
- Ecsit (ECSIT signalling integrator)
- Fnip1 (folliculin interacting protein 1)
- Gdf11 (growth differentiation factor 11)
- Lep (leptin)
- Ptpn11 (protein tyrosine phosphatase, non-receptor type 11)
- Ube3c (ubiquitin protein ligase E3C)
- Rbm20 (RNA binding motif protein 20)
- Trp53bp1 (transformation related protein 53 binding protein 1)
- Hadha (hydroxyacyl-CoA dehydrogenase trifunctional multienzyme complex subunit alpha)
- Ppp1r13l (protein phosphatase 1, regulatory subunit 13 like)
- Hycc1 (hyccin PI4KA lipid kinase complex subunit 1)
- Zdhhc16 (zinc finger, DHHC domain containing 16)
- Hells (helicase, lymphoid specific)
- Cela2a (chymotrypsin-like elastase family, member 2A)
- Nkx2-5 (NK2 homeobox 5)
- Lztr1 (leucine-zipper-like transcriptional regulator, 1)
- Pdgfc (platelet-derived growth factor, C polypeptide)
- Raf1 (Raf1 proto-oncogene, serine/threonine kinase)

Gene list: MP_ABNORMAL_CARDIAC_STROKE_VOLUME
anomaly in the volume of blood pushed into the aorta with each beat of the heart
Exact source: MP:0000304
